Organism: Homo sapiens
Source: DisGeNET, all sources
Class: Disease or Syndrome

Score below 0.1, mostly text-mined (11):
ADH1C, GSTM1, IRF3, SPHK1, SGPL1, DNM1L, SIRT6, PNPLA3, SGPP1, FUNDC1, HSD17B13

Disease: alcohol-related liver disease
UMLS: C0810031
